# negative regulation of hepatocyte apoptotic process

Organism: Macaca mulatta
Source: Gene Ontology annotations
Aspect: biological process
Evidence codes: IEA electronic annotation

Any process that stops, prevents or reduces the frequency, rate or extent of hepatocyte apoptotic process.

Genes annotated directly (2):
- PRKAA1 (protein kinase AMP-activated catalytic subunit alpha 1): involved in, IEA
- PRKAA2 (protein kinase AMP-activated catalytic subunit alpha 2): involved in, IEA

Identifier: GO:1903944
Synonyms: down regulation of hepatocyte apoptotic process; down-regulation of hepatocyte apoptotic process; downregulation of hepatocyte apoptotic process
Parent terms: is a regulation of hepatocyte apoptotic process; is a negative regulation of epithelial cell apoptotic process
Regulates: negatively regulates hepatocyte apoptotic process
